Organism: Rattus norvegicus
Source: Gene Ontology annotations
Aspect: molecular function
Evidence codes: ISO sequence orthology

Genes annotated directly (1):
- Il1rn: enables, ISO

GO term: interleukin-1 type I receptor antagonist activity
Blocks the binding of interleukin-1 to interleukin-1 type I receptors.
Identifier: GO:0045352
Synonyms: IL-1ra type I
Parent terms: is a interleukin-1 receptor antagonist activity
